Organism: Homo sapiens
Source: miEAA, miRPathDB GO Biological process mature

microRNAs (4):
hsa-miR-18a-5p, hsa-miR-4667-5p, hsa-miR-4700-5p, hsa-miR-8089

microRNA set: atrioventricular canal development
